# U2-type catalytic step 1 spliceosome

Organism: Homo sapiens
Source: Gene Ontology annotations
Aspect: cellular component
Evidence codes: IBA biological aspect of ancestor; IDA direct assay; IEA electronic annotation; IPI physical interaction

A spliceosomal complex that is formed by the displacement of the U1 and U4 snRNPs from the precatalytic spliceosome; the U2, U5 and U6 snRNPs remain associated with the mRNA. This complex, sometimes called the activated spliceosome, is the catalytically active form of the spliceosome, and includes many proteins in addition to those found in the U2, and U5 and U6 snRNPs.

Genes annotated directly (67):
- AQR (aquarius intron-binding spliceosomal factor): part of, IPI PMID:35705093; IPI PMID:39068178
- BCAS2 (BCAS2 pre-mRNA processing factor): part of, IPI PMID:35705093; IPI PMID:39068178
- BUD13 (BUD13 spliceosome associated protein): part of, IPI PMID:39068178
- BUD31 (BUD31 spliceosome associated protein): part of, IPI PMID:35705093; IPI PMID:39068178
- CACTIN (cactin, spliceosome C complex subunit): part of, IPI PMID:35705093
- CASC3 (CASC3 exon junction complex subunit): part of, IDA PMID:29301961; IPI PMID:35705093; IPI PMID:39068178
- CDC40 (cell division cycle 40): part of, IPI PMID:35705093; IPI PMID:39068178
- CDC5L (cell division cycle 5 like): part of, IPI PMID:35705093; IPI PMID:39068178
- CIRSR (corepressor of RBPJ and splicing regulator): part of, IPI PMID:39068178
- CRNKL1 (crooked neck pre-mRNA splicing factor 1): part of, IPI PMID:35705093; IPI PMID:39068178
- CWC15 (CWC15 spliceosome associated protein): part of, IPI PMID:35705093; IPI PMID:39068178
- CWC22 (CWC22 spliceosome associated protein): part of, IDA PMID:29301961; IPI PMID:35705093; IPI PMID:39068178
- CWC25 (CWC25 spliceosome associated protein): part of, IDA PMID:29301961; IPI PMID:39068178
- DHX16 (DEAH-box helicase 16): part of, IPI PMID:39068178; IEA
- DHX38 (DEAH-box helicase 38): part of, IPI PMID:39068178; IEA
- DHX8 (DEAH-box helicase 8): part of, IPI PMID:35705093; IEA
- EFTUD2 (elongation factor Tu GTP binding domain containing 2): part of, IPI PMID:35705093; IPI PMID:39068178
- EIF4A3 (eukaryotic translation initiation factor 4A3): part of, IDA PMID:29301961; IPI PMID:35705093; IPI PMID:39068178
- FAM32A (family with sequence similarity 32 member A): part of, IPI PMID:35705093
- FRG1 (FSHD region gene 1): part of, IPI PMID:39068178
- ISY1 (ISY1 spliceosome associated protein): part of, IDA PMID:29301961; IPI PMID:39068178
- KIN (Kin17 DNA and RNA binding protein): part of, IPI PMID:39068178
- MAGOH (mago homolog, exon junction complex subunit): part of, IPI PMID:35705093; IPI PMID:39068178; IEA
- MAGOHB (mago homolog B, exon junction complex subunit): part of, IDA PMID:29301961; IEA
- PHF5A (PHD finger protein 5A): part of, IPI PMID:39068178
- PLRG1 (pleiotropic regulator 1): part of, IPI PMID:35705093; IPI PMID:39068178
- PPIE (peptidylprolyl isomerase E): part of, IPI PMID:35705093; IPI PMID:39068178
- PPIL1 (peptidylprolyl isomerase like 1): part of, IPI PMID:35705093; IPI PMID:39068178
- PPIL2 (peptidylprolyl isomerase like 2): part of, IPI PMID:39068178
- PPIL4 (peptidylprolyl isomerase like 4): part of, IPI PMID:39068178
- PPWD1 (peptidylprolyl isomerase domain and WD repeat containing 1): part of, IPI PMID:39068178
- PRKRIP1 (PRKR interacting protein 1): part of, IPI PMID:35705093
- PRPF19 (pre-mRNA processing factor 19): part of, IPI PMID:35705093; IPI PMID:39068178; IBA
- PRPF8 (pre-mRNA processing factor 8): part of, IDA PMID:29301961; IPI PMID:35705093; IPI PMID:39068178
- PSME3IP1 (proteasome activator subunit 3 interacting protein 1): part of, IPI PMID:35705093
- RBM22 (RNA binding motif protein 22): part of, IPI PMID:35705093; IPI PMID:39068178; IBA
- RBM8A (RNA binding motif protein 8A): part of, IDA PMID:29301961; IPI PMID:35705093; IPI PMID:39068178
- RBMX2 (RNA binding motif protein X-linked 2): part of, IPI PMID:39068178
- SF3A1 (splicing factor 3a subunit 1): part of, IPI PMID:39068178
- SF3A2 (splicing factor 3a subunit 2): part of, IPI PMID:39068178
- SF3A3 (splicing factor 3a subunit 3): part of, IPI PMID:39068178
- SF3B1 (splicing factor 3b subunit 1): part of, IPI PMID:39068178
- SF3B2 (splicing factor 3b subunit 2): part of, IPI PMID:39068178
- SF3B3 (splicing factor 3b subunit 3): part of, IPI PMID:39068178
- SF3B4 (splicing factor 3b subunit 4): part of, IPI PMID:39068178
- SF3B5 (splicing factor 3b subunit 5): part of, IPI PMID:39068178
- SF3B6 (splicing factor 3b subunit 6): part of, IPI PMID:39068178
- SLU7 (spliceosome associated SLU7): part of, IPI PMID:35705093
- SNIP1 (Smad nuclear interacting protein 1): part of, IPI PMID:39068178
- SNRNP200 (small nuclear ribonucleoprotein U5 subunit 200): part of, IDA PMID:29301961; IPI PMID:39068178
- SNRNP40 (small nuclear ribonucleoprotein U5 subunit 40): part of, IPI PMID:35705093; IPI PMID:39068178
- SNRPA1 (small nuclear ribonucleoprotein polypeptide A'): part of, IPI PMID:35705093; IPI PMID:39068178
- SNRPB (small nuclear ribonucleoprotein polypeptides B and B1): part of, IPI PMID:35705093; IPI PMID:39068178
- SNRPB2 (small nuclear ribonucleoprotein polypeptide B2): part of, IPI PMID:35705093; IPI PMID:39068178
- SNRPD1 (small nuclear ribonucleoprotein D1 polypeptide): part of, IPI PMID:35705093; IPI PMID:39068178
- SNRPD2 (small nuclear ribonucleoprotein D2 polypeptide): part of, IPI PMID:35705093; IPI PMID:39068178
- SNRPD3 (small nuclear ribonucleoprotein D3 polypeptide): part of, IPI PMID:35705093; IPI PMID:39068178
- SNRPE (small nuclear ribonucleoprotein polypeptide E): part of, IPI PMID:35705093; IPI PMID:39068178
- SNRPF (small nuclear ribonucleoprotein polypeptide F): part of, IPI PMID:35705093; IPI PMID:39068178
- SNRPG (small nuclear ribonucleoprotein polypeptide G): part of, IPI PMID:35705093; IPI PMID:39068178
- SNW1 (SNW domain containing 1): part of, IPI PMID:35705093; IPI PMID:39068178
- SRRM1 (serine and arginine repetitive matrix 1): part of, IPI PMID:39068178
- SRRM2 (serine/arginine repetitive matrix 2): part of, IPI PMID:35705093; IPI PMID:39068178
- SYF2 (SYF2 pre-mRNA splicing factor): part of, IPI PMID:35705093; IPI PMID:39068178
- WDR70 (WD repeat domain 70): part of, IPI PMID:39068178
- XAB2 (XPA binding protein 2): part of, IPI PMID:35705093; IPI PMID:39068178
- YJU2 (YJU2 splicing factor homolog): part of, IDA PMID:29301961; IPI PMID:39068178; IBA; IEA

Identifier: GO:0071006
Synonyms: major catalytic step 1 spliceosome; U2-type activated spliceosome
Parent terms: is a U2-type spliceosomal complex; is a catalytic step 1 spliceosome
